Organism: Homo sapiens
Source: singleCellBase
Tissue: Lung

Markers, PMID 32298651 (1):
- SLBP (stem-loop histone mRNA binding protein)

Cell type: S stage of cell cycle, Lung
Papers: Regenerative Metaplastic Clones in COPD Lung Drive Inflammation and Fibrosis
